Relations of Homo sapiens DBH in MSigDB transcription factor motif sets, through Pathway Commons

DBH has its expression controlled by CEBPA; CEBPB; MEF2A; REPIN1.